# dTMP biosynthetic process

Organism: Homo sapiens
Source: miEAA, miRPathDB GO Biological process mature

microRNAs (2):
- hsa-miR-193b-3p
- hsa-miR-34a-5p
